Organism: Homo sapiens
Source: Harmonizome dataset COSMIC Cell Line Gene CNV Profiles
Set type: cell line
Association: gene-cell line associations by copy number variation of gene across cell lines
Measurement: copy number variation by microarray

High copy number (25):
- KCNB2 (potassium voltage-gated channel subfamily B member 2)
- CNGB3 (cyclic nucleotide gated channel subunit beta 3)
- DCAF4L2 (DDB1 and CUL4 associated factor 4 like 2)
- CNBD1 (cyclic nucleotide binding domain containing 1)
- RSPO2 (R-spondin 2)
- SYBU (syntabulin)
- ENY2 (ENY2 transcription and export complex 2 subunit)
- EIF3E (eukaryotic translation initiation factor 3 subunit E)
- EMC2 (ER membrane protein complex subunit 2)
- NUDCD1 (NudC domain containing 1)
- TRHR (thyrotropin releasing hormone receptor)
- PKHD1L1 (PKHD1 like 1)
- EBAG9 (estrogen receptor binding site associated antigen 9)
- TMEM74 (transmembrane protein 74)
- KCNV1 (potassium voltage-gated channel modifier subfamily V member 1)
- ANGPT1 (angiopoietin 1)
- ZFPM2 (zinc finger protein, FOG family member 2)
- ABRA (actin binding Rho activating protein)
- OXR1 (oxidation resistance 1)
- MMP16 (matrix metallopeptidase 16)
- CCAT1 (colon cancer associated transcript 1)
- POU5F1B (POU class 5 homeobox 1B)
- MIR2053 (microRNA 2053)
- CSMD3 (CUB and Sushi multiple domains 3)
- SNORD112 (small nucleolar RNA, C/D box 112)

Low copy number (8):
- ARHGEF34P (Rho guanine nucleotide exchange factor 34, pseudogene)
- CTAGE4 (CTAGE family member 4)
- OR2A1 (olfactory receptor family 2 subfamily A member 1)
- OR2A7 (olfactory receptor family 2 subfamily A member 7)
- OR2A9P (olfactory receptor family 2 subfamily A member 9 pseudogene)
- MRGPRX1 (MAS related GPR family member X1)
- RNU6-57P (RNA, U6 small nuclear 57, pseudogene)
- OR51A4 (olfactory receptor family 51 subfamily A member 4)

Set: D-283MED
